Organism: Homo sapiens
Source: Enrichr library Rummagene transcription factors
Set type: gene sets mined from supplementary tables of open-access papers
Resource: https://rummagene.com/

Genes (12):
TRAF3, ZBTB7A, TYK2, TP73, ZAP70, WT1, UNC13D, ZRSR2P1, U2AF1, ZRSR2, ZMYM3, XPO1

Set: PMC8670244-12885 2021 9076 MOESM2 ESM.xlsx-NGS panel-TP63 TP63
Study: PMC8670244
